# bladder urothelial carcinoma

Organism: Mus musculus
Source: miEAA, MNDR mature

microRNAs (3):
mmu-miR-107-3p mmu-miR-18a-5p mmu-miR-19a-3p
